Gene class: Histidine metabolism
Species: Homo sapiens
Database: Human Protein Atlas

Genes (4):
- AMDHD1 (amidohydrolase domain containing 1)
- FTCD (formimidoyltransferase cyclodeaminase)
- HAL (histidine ammonia-lyase)
- UROC1 (urocanate hydratase 1)
